4-alpha-hydroxytetrahydrobiopterin dehydratase activity
Caenorhabditis elegans, Gene Ontology annotations

Catalysis of the reaction: (6R)-6-(L-erythro-1,2-dihydroxypropyl)-5,6,7,8-tetrahydro-4a-hydroxypterin = (6R)-6-(L-erythro-1,2-dihydroxypropyl)-7,8-dihydro-6H-pterin + H2O.

Identifier: GO:0008124
Synonyms: 4a-hydroxytetrahydrobiopterin dehydratase activity; pterin-4-alpha-carbinolamine dehydratase activity; pterin-4a-carbinolamine dehydratase activity
Parent terms: is a hydro-lyase activity
Aspect: molecular function
Evidence codes: IEA electronic annotation

Genes annotated directly (1):
- pcbd-1 (Putative pterin-4-alpha-carbinolamine dehydratase): enables, IEA
